Relations of Homo sapiens SLC4A3 in curated interaction databases, through Pathway Commons

SLC4A3 interacts with ANK1 (BioGRID/HPRD) [PMID 8227202]; CA2 (HPRD) [PMID 11606574]; CA4 (HPRD) [PMID 11994299]; DRD2 (IntAct/BioGRID) [PMID 28298427]; GAPDH (IntAct/BioGRID) [PMID 30021884]; PRKCE (HPRD) [PMID 11739292]; PRKD2 (BioGRID) [PMID 30652415]; RIGI (BioGRID) [PMID 32513696]; TRAF2 (IntAct) [PMID 32296183]; UBASH3A (IntAct) [PMID 35914814].